Organism: Xenopus laevis
Source: Alliance of Genome Resources disease annotations
Evidence codes: IEA electronic annotation

Associated genes (1):
- mbl2.L (mannose binding lectin 2 L homeolog): implicated via orthology, IEA based on MBL2 (Hsa)

Disease: aortic valve insufficiency
An aortic valve disease that is characterized by leaking of the aortic valve of the heart causes blood to flow in the reverse direction during ventricular diastole, from the aorta into the left ventricle.
Identifier: DOID:57
Synonyms: aortic incompetence; aortic insufficiency; Aortic Regurgitation; Aortic Valve Incompetence; aortic valve regurgitation; Corrigan's disease
Parent terms: is a aortic valve disease
